CLASRP (Homo sapiens): relations recorded in curated interaction databases

CLASRP interacts with ABCF3 (BioGRID) [PMID 33961781]; ACADVL (IntAct/BioGRID) [PMID 28514442, 33961781]; AMIGO2 (HPRD) [PMID 12629050]; AMIGO3 (HPRD) [PMID 12629050]; ANKEF1 (IntAct) [PMID 32814053]; APAF1 (BioGRID) [PMID 33961781]; APP (BioGRID) [PMID 21832049]; ARAP3 (BioGRID) [PMID 33961781]; ARGLU1 (IntAct) [PMID 30698747]; ATG16L1 (BioGRID) [PMID 30196744]; ATXN1 (IntAct/BioGRID/HPRD) [PMID 16713569, 28514442, 33961781]; ATXN1L (IntAct/BioGRID) [PMID 28514442, 33961781]; ATXN2 (IntAct/BioGRID) [PMID 28514442]; BANP (BioGRID) [PMID 33961781]; BARD1 (BioGRID) [PMID 22990118]; CDK6 (IntAct/BioGRID) [PMID 22094256]; CEP135 (IntAct) [PMID 35709258]; CFAP20 (IntAct/BioGRID) [PMID 26472758, 27173435, 28514442, 32296183, 33961781]; CHTF18 (BioGRID) [PMID 33961781]; CLK1 (IntAct/BioGRID) [PMID 26167880, 32296183]; CLK2 (IntAct/BioGRID) [PMID 28514442, 32296183, 33961781]; CLK3 (IntAct/BioGRID) [PMID 32296183, 32707033]; CLK4 (BioGRID/HPRD) [PMID 12169693]; COASY (BioGRID) [PMID 33961781]; COIL (BioGRID) [PMID 34079125].
CLASRP interacts with COP1 (BioGRID) [PMID 37689310]; DAB1 (IntAct/BioGRID) [PMID 25416956, 29892012]; DAZAP2 (IntAct/BioGRID) [PMID 25416956, 29892012]; DDX23 (BioGRID) [PMID 34079125]; DHX8 (BioGRID) [PMID 34079125]; DYRK1A (BioGRID) [PMID 14623875]; DYRK2 (IntAct/BioGRID) [PMID 32707033]; EED (IntAct/BioGRID) [PMID 28514442]; ESR2 (BioGRID) [PMID 29509190]; ETV3 (BioGRID) [PMID 33961781]; EZH2 (BioGRID) [PMID 27634302]; FOXK1 (BioGRID) [PMID 33961781]; FOXK2 (BioGRID) [PMID 33961781]; GAK (IntAct/BioGRID) [PMID 28514442, 33961781]; H4C1 (BioGRID) [PMID 30804502]; H4C11 (BioGRID) [PMID 30804502]; H4C12 (BioGRID) [PMID 30804502]; H4C13 (BioGRID) [PMID 30804502]; H4C14 (BioGRID) [PMID 30804502]; H4C15 (BioGRID) [PMID 30804502]; H4C16 (BioGRID) [PMID 30804502]; H4C2 (BioGRID) [PMID 30804502]; H4C3 (BioGRID) [PMID 30804502]; H4C4 (BioGRID) [PMID 30804502]; H4C5 (BioGRID) [PMID 30804502].
CLASRP interacts with H4C6 (BioGRID) [PMID 30804502]; H4C8 (BioGRID) [PMID 30804502]; H4C9 (BioGRID) [PMID 30804502]; HELZ (IntAct/BioGRID) [PMID 28514442, 33961781]; JPH4 (IntAct/BioGRID) [PMID 28514442]; LUC7L (IntAct/BioGRID) [PMID 26186194, 28514442, 33961781]; LUC7L2 (IntAct/BioGRID) [PMID 26186194, 28514442, 33961781]; MTA1 (BioGRID) [PMID 35271311]; N4BP2L2 (BioGRID) [PMID 33961781]; PIP4K2A (IntAct/BioGRID) [PMID 28514442, 33961781]; PTBP3 (BioGRID) [PMID 33961781]; PUM1 (IntAct/BioGRID) [PMID 28514442, 33961781]; PUM2 (IntAct/BioGRID) [PMID 28514442, 33961781]; RBBP4 (BioGRID) [PMID 35271311]; RBM38 (IntAct/BioGRID) [PMID 28514442]; RGL3 (BioGRID) [PMID 33961781]; RHOXF2 (IntAct/BioGRID/HPRD) [PMID 16189514]; RPS27A (BioGRID) [PMID 33961781]; RTKN (BioGRID) [PMID 33961781]; SMAD3 (BIND/HPRD) [PMID 15761153]; SNIP1 (IntAct/BioGRID) [PMID 26186194, 28514442, 33961781]; SNRNP40 (BioGRID) [PMID 37689310]; SNRNP70 (BioGRID) [PMID 29802200]; SNX3 (BioGRID) [PMID 33961781]; SRPK2 (IntAct/BioGRID) [PMID 23602568, 26167880, 33961781].
CLASRP interacts with SRSF6 (BioGRID) [PMID 33961781]; TCF7L2 (BioGRID) [PMID 33961781]; TERF2 (BioGRID) [PMID 20811636]; TMEM184B (IntAct/BioGRID) [PMID 28514442, 33961781]; TRIM67 (BioGRID) [PMID 36215168]; TTC19 (BioGRID) [PMID 33961781]; U2AF1 (BioGRID) [PMID 33961781]; U2AF2 (IntAct/BioGRID) [PMID 28514442, 33961781]; UBL3 (BioGRID) [PMID 35411049]; VDR (BIND/BioGRID) [PMID 15604093]; WSB2 (IntAct/BioGRID) [PMID 28514442, 33961781]; XPO1 (BioGRID) [PMID 26673895]; ZBTB20 (BioGRID) [PMID 33961781]; ZNF703 (IntAct/BioGRID) [PMID 28514442, 33961781]; ZRANB1 (BioGRID) [PMID 35944360]; ZSWIM8 (BioGRID) [PMID 33961781].